# TPP iModulon

Organism: Salmonella enterica Typhimurium LT2
Source: iModulonDB, dataset core
Method: independent component analysis of an RNA expression compendium
Expression variance explained: 0.63%

Member genes:
- bioF (STM0795): 7-keto-8-aminopelargonic acid synthetase [Coenzyme transport and metabolism]
- bioC (STM0796): biotin biosynthesis; reaction prior to pimeloyl CoA [Coenzyme transport and metabolism]
- bioD (STM0797): dethiobiotin synthetase [Coenzyme transport and metabolism]
- thiD (STM2146): hydroxy-phosphomethylpyrimidine kinase (HMP-P kinase) [Coenzyme transport and metabolism]
- thiM (STM2147): hydoxyethylthiazole kinase (THZ kinase) [Coenzyme transport and metabolism]
- thiH (STM4159): thiamine biosynthesis protein, thiazole moiety [Energy production and conversion]
- thiG (STM4160): thiamine biosynthesis protein, thiazole moiety [Coenzyme transport and metabolism]
- STM4161: putative protein involved in thiamine biosynthesis [Coenzyme transport and metabolism]
- thiF (STM4162): thiamine biosynthesis protein, thiazole moiety [Coenzyme transport and metabolism]
- thiE (STM4163): thiamine phosphate synthase [Coenzyme transport and metabolism]
- thiC (STM4164): 5'-phosphoryl-5-aminoimidazole [Coenzyme transport and metabolism]

Regulator: TPP
Category: Uncharacterized
Overlap with the known regulon: precision 73%, recall 73%
